GO term: negative regulation of developmental process
Species: Danio rerio
Database: Gene Ontology annotations
Description: Any process that stops, prevents or reduces the rate or extent of development, the biological process whose specific outcome is the progression of an organism over time from an initial condition (e.g. a zygote, or a young adult) to a later condition (e.g. a multicellular animal or an aged adult).
Identifier: GO:0051093
Synonyms: down regulation of developmental process; down-regulation of developmental process; downregulation of developmental process
Parent terms: is a negative regulation of biological process; is a regulation of developmental process
Regulates: negatively regulates developmental process
Child terms with annotated genes: negative regulation of mitochondrial fusion (3); negative regulation of cell differentiation (70); negative regulation of epidermis development (2); negative regulation of retinal cell programmed cell death (1); negative regulation of muscle organ development (3); negative regulation of developmental growth (7); negative regulation of nervous system development (13); negative regulation of cartilage development (1); negative regulation of biomineral tissue development (3); negative regulation of neuron projection regeneration (4); negative regulation of vasculature development (22); negative regulation of muscle tissue development (1); negative regulation of stem cell population maintenance (2); negative regulation of morphogenesis of an epithelium (1); negative regulation of dendrite development (1); negative regulation of mesoderm development (1); negative regulation of mesenchymal cell proliferation involved in lung development (1)
Aspect: biological process
Evidence codes: IEA electronic annotation

Genes annotated directly (3):
- krit1 (KRIT1 ankyrin repeat containing): involved in, IEA
- ptenb (phosphatase and tensin homolog B): involved in, IEA
- ptena (phosphatase and tensin homolog A): involved in, IEA

Further genes annotated to more specific terms (106):
- tncb (tenascin Cb)
- adgrb2 (adhesion G protein-coupled receptor B2)
- dpf2 (double PHD fingers 2)
- bcl11ab (BCL11 transcription factor A b)
- vsx1 (visual system homeobox 1 homolog, chx10-like)
- sdhaf2 (succinate dehydrogenase complex assembly factor 2)
- dlx2a (distal-less homeobox 2a)
- neurog1 (neurogenin 1)
- mtfp1 (mitochondrial fission process 1)
- vat1 (vesicle amine transport 1)
- rflnb (refilin B)
- gpr137ba (G protein-coupled receptor 137Ba)
- foxl2b (forkhead box L2b)
- irf7 (interferon regulatory factor 7)
- thbs2a (thrombospondin 2a)
- thbs1a (thrombospondin 1a)
- cnmd (chondromodulin)
- fgf17 (fibroblast growth factor 17)
- med23 (mediator complex subunit 23)
- epha4a (eph receptor A4a)
- her11 (hairy-related 11)
- oma1 (OMA1 zinc metallopeptidase)
- spi1b (Spi-1 proto-oncogene b)
- klf2a (KLF transcription factor 2a)
- rmp64 (ribonuclease MRP subunit p64)
- nfkbiaa (nuclear factor of kappa light polypeptide gene enhancer in B-cells inhibitor, alpha a)
- cdh5 (cadherin 5)
- fdx1 (ferredoxin 1)
- mstnb (myostatin b)
- hoxc9a (homeobox C9a)
- notch1a (notch receptor 1a)
- yjefn3 (YjeF N-terminal domain containing 3)
- dlk2 (delta like non-canonical Notch ligand 2)
- fgf8a (fibroblast growth factor 8a)
- tp53 (tumor protein p53)
- asb11 (ankyrin repeat and SOCS box containing 11)
- adgrb3 (adhesion G protein-coupled receptor B3)
- dcaf1 (ddb1 and cul4 associated factor 1)
- loxl2a (lysyl oxidase like 2a)
- npas4l (neuronal PAS domain protein 4 like)
- riox1 (ribosomal oxygenase 1)
- epha4b (eph receptor A4b)
- bmp7b (bone morphogenetic protein 7b)
- sirt2 (sirtuin 2 (silent mating type information regulation 2, homolog) 2 (S. cerevisiae))
- loxl2b (lysyl oxidase like 2b)
- loxl3b (lysyl oxidase like 3b)
- nog1 (noggin 1)
- ptch1 (patched 1)
- nog3 (noggin 3)
- extl3 (exostosin like glycosyltransferase 3)
- prtga (protogenin homolog a (Gallus gallus))
- her4.3 (hairy-related 4, tandem duplicate 3)
- sfpq (splicing factor proline/glutamine-rich)
- dip2ba (DIP2 acetate--CoA ligase B (putative)a)
- tmem182a (transmembrane protein 182a)
- crx (cone-rod homeobox)
- ythdf2 (YTH N6-methyladenosine RNA binding protein F2)
- ism1 (isthmin 1)
- ahsga (alpha 2-HS glycoprotein a)
- fbxw7 (F-box and WD repeat domain containing 7)
- ovol1a (ovo-like zinc finger 1a)
- thbs1b (thrombospondin 1b)
- igfbp2a (insulin like growth factor binding protein 2a)
- her4.5 (hairy-related 4, tandem duplicate 5)
- adgrb1a (adhesion G protein-coupled receptor B1a)
- slit3 (slit homolog 3 (Drosophila))
- tent5c (terminal nucleotidyltransferase 5C)
- her8a (hairy-related 8a)
- ptch2 (patched 2)
- phf14 (PHD finger protein 14)
- irf2bp2b (interferon regulatory factor 2 binding protein 2b)
- gpr65 (G protein-coupled receptor 65)
- rest (RE1-silencing transcription factor)
- her4.2 (hairy-related 4, tandem duplicate 2)
- per2 (period circadian clock 2)
- tmem53 (transmembrane protein 53)
- rbpms2a (RNA binding protein, mRNA processing factor 2a)
- bloc1s2 (biogenesis of lysosomal organelles complex 1 subunit 2)
- sars1 (seryl-tRNA synthetase 1)
- llgl2 (LLGL scribble cell polarity complex component 2)
- rgs2 (regulator of G protein signaling 2)
- s1pr1 (sphingosine-1-phosphate receptor 1)
- her4.4 (hairy-related 4, tandem duplicate 4)
- arhgap18 (Rho GTPase activating protein 18)
- lrrc14b (leucine rich repeat containing 14B)
- shoc2 (SHOC2 leucine rich repeat scaffold protein)
- gper1 (G protein-coupled estrogen receptor 1)
- her15.2 (hairy and enhancer of split-related 15, tandem duplicate 2)
- loxl3a (lysyl oxidase like 3a)
- dlx1a (distal-less homeobox 1a)
- thbs2b (thrombospondin 2b)
- nog2 (noggin 2)
- clstn3 (calsyntenin 3)
- tmem178a (transmembrane protein 178a)
- qkia (QKI, KH domain containing, RNA binding a)
- smyd5 (SMYD family member 5)
- fap (fibroblast activation protein, alpha)
- irf4a (interferon regulatory factor 4a)
- hif1an (hypoxia inducible factor 1 subunit alpha inhibitor)
- qki2 (QKI, KH domain containing, RNA binding 2)
- fignl2 (fidgetin like 2)
- her2 (hairy-related 2)
- igfbp2b (insulin like growth factor binding protein 2b)
- fgf8b (fibroblast growth factor 8b)
- fgfr1a (fibroblast growth factor receptor 1a)
- gdf6a (growth differentiation factor 6a)
